protein localization to plasma membrane (GO:0072659)
Homo sapiens, miEAA, GO Annotations indirect mature

microRNAs (1400):
hsa-miR-6511a-5p, hsa-miR-8061, hsa-miR-1255a, hsa-miR-5187-5p, hsa-miR-3923, hsa-miR-4329, hsa-miR-500a-5p, hsa-miR-4730, hsa-miR-665, hsa-miR-150-5p, hsa-miR-3685, hsa-miR-548aw, hsa-miR-548j-3p, hsa-miR-548f-3p, hsa-miR-3667-3p, hsa-miR-10b-5p, hsa-miR-520e-3p, hsa-miR-6130, hsa-miR-5006-3p, hsa-miR-497-3p, hsa-miR-340-5p, hsa-miR-1273h-3p, hsa-miR-650, hsa-miR-4473, hsa-miR-4652-3p,
hsa-miR-873-5p, hsa-miR-6826-3p, hsa-miR-548x-3p, hsa-miR-4691-3p, hsa-miR-324-5p, hsa-miR-4731-3p, hsa-miR-4303, hsa-miR-17-5p, hsa-miR-6831-5p, hsa-miR-548ad-5p, hsa-miR-484, hsa-miR-383-3p, hsa-miR-148a-3p, hsa-miR-4639-3p, hsa-miR-140-3p, hsa-miR-2113, hsa-miR-4760-5p, hsa-miR-7154-3p, hsa-miR-335-5p, hsa-miR-6732-3p, hsa-miR-6750-5p, hsa-miR-4720-3p, hsa-miR-520b-3p, hsa-miR-765, hsa-miR-8068,
hsa-miR-520d-5p, hsa-miR-5089-5p, hsa-miR-377-5p, hsa-miR-548o-5p, hsa-miR-6879-3p, hsa-miR-93-5p, hsa-miR-4439, hsa-miR-4509, hsa-miR-4801, hsa-miR-6077, hsa-miR-6791-3p, hsa-miR-1251-3p, hsa-miR-1180-3p, hsa-miR-6796-3p, hsa-miR-3934-5p, hsa-miR-4446-5p, hsa-miR-22-3p, hsa-miR-6869-5p, hsa-miR-6760-5p, hsa-miR-139-5p, hsa-miR-5582-3p, hsa-miR-4685-3p, hsa-miR-21-5p, hsa-miR-541-5p, hsa-miR-3680-3p,
hsa-miR-7152-3p, hsa-miR-219b-3p, hsa-miR-7847-3p, hsa-miR-140-5p, hsa-miR-6717-5p, hsa-miR-3182, hsa-let-7i-5p, hsa-miR-525-5p, hsa-miR-19b-1-5p, hsa-miR-4432, hsa-miR-3120-5p, hsa-miR-3919, hsa-miR-4725-3p, hsa-miR-8069, hsa-miR-5586-5p, hsa-miR-4476, hsa-miR-642a-5p, hsa-miR-6893-3p, hsa-miR-548z, hsa-miR-4676-3p, hsa-miR-181a-5p, hsa-miR-302e, hsa-miR-1236-3p, hsa-miR-20b-5p, hsa-miR-8066,
hsa-miR-2110, hsa-miR-3202, hsa-miR-4723-5p, hsa-miR-6732-5p, hsa-miR-3613-5p, hsa-miR-4665-5p, hsa-miR-548s, hsa-miR-940, hsa-miR-6889-5p, hsa-miR-6741-3p, hsa-miR-8062, hsa-miR-3663-3p, hsa-miR-1301-3p, hsa-miR-214-5p, hsa-miR-4534, hsa-miR-607, hsa-miR-6845-3p, hsa-let-7i-3p, hsa-miR-3612, hsa-miR-4436b-3p, hsa-miR-4768-5p, hsa-miR-1227-3p, hsa-miR-125a-3p, hsa-miR-4701-5p, hsa-miR-3167,
hsa-miR-4671-3p, hsa-miR-4802-5p, hsa-miR-4735-5p, hsa-miR-584-5p, hsa-miR-3129-3p, hsa-miR-6083, hsa-miR-1825, hsa-miR-6783-3p, hsa-miR-6877-5p, hsa-miR-6767-3p, hsa-miR-4751, hsa-miR-1910-3p, hsa-miR-4632-5p, hsa-miR-564, hsa-miR-3165, hsa-miR-656-3p, hsa-miR-4789-5p, hsa-miR-1244, hsa-miR-3679-3p, hsa-miR-623, hsa-miR-4711-5p, hsa-miR-7854-3p, hsa-miR-1299, hsa-miR-500b-3p, hsa-miR-4733-5p,
hsa-miR-2681-5p, hsa-miR-6735-5p, hsa-miR-505-3p, hsa-miR-761, hsa-miR-26a-5p, hsa-miR-6802-3p, hsa-miR-19b-2-5p, hsa-miR-30a-5p, hsa-miR-548am-3p, hsa-miR-1295b-5p, hsa-miR-7-2-3p, hsa-miR-1290, hsa-miR-218-2-3p, hsa-miR-6733-5p, hsa-miR-6833-3p, hsa-miR-4471, hsa-miR-2276-5p, hsa-miR-1276, hsa-miR-4713-3p, hsa-miR-3689c, hsa-miR-483-3p, hsa-miR-559, hsa-miR-135a-3p, hsa-miR-4753-5p, hsa-miR-4775,
hsa-miR-4435, hsa-miR-6734-5p, hsa-miR-4735-3p, hsa-miR-6858-5p, hsa-miR-1226-5p, hsa-miR-1294, hsa-miR-760, hsa-miR-215-5p, hsa-miR-92a-3p, hsa-miR-7107-3p, hsa-miR-513a-3p, hsa-miR-18b-5p, hsa-miR-548an, hsa-miR-496, hsa-miR-331-3p, hsa-miR-4307, hsa-miR-1271-3p, hsa-miR-6728-5p, hsa-miR-128-3p, hsa-miR-3173-3p, hsa-miR-4314, hsa-miR-4701-3p, hsa-miR-125a-5p, hsa-miR-6776-5p, hsa-miR-6774-5p,
hsa-miR-30b-5p, hsa-miR-6852-5p, hsa-miR-4793-3p, hsa-miR-501-5p, hsa-miR-548az-5p, hsa-miR-450b-3p, hsa-miR-4763-3p, hsa-miR-6777-5p, hsa-miR-548ah-5p, hsa-miR-3199, hsa-miR-548e-3p, hsa-miR-1266-5p, hsa-miR-548aj-3p, hsa-miR-744-3p, hsa-miR-181c-5p, hsa-miR-6883-5p, hsa-miR-1184, hsa-miR-3163, hsa-miR-182-5p, hsa-miR-122b-5p, hsa-miR-548a-5p, hsa-miR-144-5p, hsa-miR-6516-3p, hsa-miR-550a-5p, hsa-miR-892c-3p,
hsa-miR-200a-5p, hsa-miR-193b-3p, hsa-miR-1245a, hsa-miR-381-3p, hsa-miR-519e-5p, hsa-miR-203a-5p, hsa-miR-4672, hsa-miR-302d-3p, hsa-miR-518a-5p, hsa-miR-526b-3p, hsa-miR-6839-3p, hsa-miR-93-3p, hsa-miR-219a-1-3p, hsa-miR-345-5p, hsa-miR-363-3p, hsa-miR-6880-5p, hsa-miR-6829-3p, hsa-miR-212-5p, hsa-miR-4493, hsa-miR-4668-3p, hsa-miR-5197-3p, hsa-miR-1257, hsa-miR-144-3p, hsa-miR-323a-5p, hsa-miR-508-3p,
hsa-miR-3921, hsa-miR-6720-5p, hsa-miR-410-3p, hsa-miR-30c-1-3p, hsa-miR-4724-5p, hsa-miR-203b-3p, hsa-miR-548j-5p, hsa-miR-4693-3p, hsa-miR-6734-3p, hsa-miR-1306-5p, hsa-miR-23b-5p, hsa-miR-597-5p, hsa-miR-6818-3p, hsa-miR-7160-5p, hsa-miR-642b-3p, hsa-miR-153-5p, hsa-miR-659-3p, hsa-miR-4275, hsa-miR-4729, hsa-miR-646, hsa-miR-152-3p, hsa-miR-7113-5p, hsa-miR-4262, hsa-miR-6808-5p, hsa-miR-2278,
hsa-miR-6848-3p, hsa-miR-3151-3p, hsa-miR-6089, hsa-miR-671-5p, hsa-miR-2276-3p, hsa-miR-129-2-3p, hsa-miR-4761-5p, hsa-miR-5586-3p, hsa-miR-1305, hsa-miR-4802-3p, hsa-miR-4779, hsa-miR-34c-5p, hsa-miR-660-3p, hsa-miR-514a-3p, hsa-miR-6821-3p, hsa-miR-5091, hsa-miR-663b, hsa-miR-4794, hsa-miR-8070, hsa-miR-548ae-3p, hsa-miR-452-3p, hsa-miR-10a-3p, hsa-miR-3175, hsa-miR-3925-3p, hsa-miR-652-3p,
hsa-miR-8085, hsa-let-7d-5p, hsa-miR-329-5p, hsa-miR-4500, hsa-miR-4766-3p, hsa-miR-146b-5p, hsa-miR-548d-3p, hsa-miR-6837-3p, hsa-miR-548y, hsa-miR-1321, hsa-miR-2116-3p, hsa-miR-874-5p, hsa-miR-934, hsa-miR-5010-3p, hsa-miR-617, hsa-miR-15b-5p, hsa-miR-5587-5p, hsa-miR-9-5p, hsa-miR-3908, hsa-miR-548ak, hsa-miR-125b-2-3p, hsa-miR-6797-3p, hsa-miR-302b-3p, hsa-miR-139-3p, hsa-miR-502-3p,
hsa-miR-758-5p, hsa-miR-5000-5p, hsa-miR-1293, hsa-miR-5186, hsa-miR-6747-3p, hsa-miR-18a-3p, hsa-miR-4780, hsa-miR-3194-3p, hsa-miR-1-3p, hsa-miR-939-5p, hsa-miR-4773, hsa-miR-3973, hsa-miR-8087, hsa-miR-552-5p, hsa-miR-5088-3p, hsa-miR-3173-5p, hsa-miR-6778-5p, hsa-miR-548h-5p, hsa-miR-8063, hsa-miR-4287, hsa-miR-544a, hsa-miR-5008-5p, hsa-miR-548n, hsa-miR-6834-5p, hsa-miR-655-5p,
hsa-miR-106b-5p, hsa-miR-6809-5p, hsa-miR-527, hsa-miR-222-3p, hsa-miR-5691, hsa-miR-1468-3p, hsa-miR-4458, hsa-miR-297, hsa-miR-548ae-5p, hsa-miR-619-5p, hsa-miR-548x-5p, hsa-miR-5000-3p, hsa-miR-548k, hsa-miR-302a-5p, hsa-miR-2392, hsa-miR-4653-5p, hsa-miR-3666, hsa-miR-570-3p, hsa-miR-6751-5p, hsa-miR-30c-2-3p, hsa-miR-6505-5p, hsa-miR-3668, hsa-miR-573, hsa-miR-4640-3p, hsa-miR-4697-3p,
hsa-miR-223-3p, hsa-miR-1285-5p, hsa-miR-6870-5p, hsa-miR-6830-3p, hsa-miR-507, hsa-miR-3664-5p, hsa-miR-6872-3p, hsa-miR-3689a-5p, hsa-miR-4766-5p, hsa-miR-5093, hsa-miR-8079, hsa-miR-4653-3p, hsa-miR-30a-3p, hsa-miR-6811-5p, hsa-miR-423-3p, hsa-miR-378a-3p, hsa-miR-451b, hsa-miR-5706, hsa-miR-22-5p, hsa-miR-7111-3p, hsa-miR-4524a-3p, hsa-miR-1304-3p, hsa-miR-5680, hsa-miR-146a-3p, hsa-miR-891b,
hsa-miR-4633-5p, hsa-miR-6812-3p, hsa-miR-1226-3p, hsa-miR-4711-3p, hsa-miR-1207-5p, hsa-miR-4531, hsa-miR-6773-3p, hsa-miR-3915, hsa-miR-6832-5p, hsa-miR-4271, hsa-miR-647, hsa-miR-4790-3p, hsa-miR-498-5p, hsa-miR-4789-3p, hsa-miR-5583-5p, hsa-miR-493-5p, hsa-miR-4425, hsa-miR-4436b-5p, hsa-miR-6884-5p, hsa-miR-6727-3p, hsa-miR-6504-5p, hsa-miR-24-3p, hsa-miR-96-5p, hsa-miR-132-3p, hsa-miR-3605-5p,
hsa-miR-6499-3p, hsa-miR-6507-3p, hsa-miR-145-5p, hsa-miR-3691-5p, hsa-miR-412-3p, hsa-miR-1277-5p, hsa-miR-4646-3p, hsa-miR-6513-3p, hsa-miR-608, hsa-miR-375-3p, hsa-miR-4452, hsa-miR-6795-3p, hsa-miR-891a-3p, hsa-miR-888-3p, hsa-miR-103a-2-5p, hsa-miR-767-5p, hsa-miR-487a-5p, hsa-miR-200b-5p, hsa-miR-548u, hsa-miR-769-3p, hsa-miR-3942-3p, hsa-miR-3613-3p, hsa-miR-3606-3p, hsa-miR-3617-5p, hsa-miR-6866-5p,
hsa-miR-548au-3p, hsa-miR-4308, hsa-miR-4455, hsa-miR-6881-3p, hsa-miR-186-5p, hsa-miR-6730-3p, hsa-miR-32-5p, hsa-miR-199a-5p, hsa-miR-487b-5p, hsa-miR-520c-3p, hsa-miR-3174, hsa-miR-1322, hsa-miR-6784-3p, hsa-miR-1303, hsa-miR-921, hsa-miR-211-3p, hsa-miR-6887-3p, hsa-miR-3689b-5p, hsa-miR-6862-5p, hsa-miR-548i, hsa-miR-4639-5p, hsa-miR-6892-3p, hsa-miR-6855-5p, hsa-miR-519d-5p, hsa-miR-6768-5p,
hsa-miR-3663-5p, hsa-miR-128-2-5p, hsa-miR-1272, hsa-miR-595, hsa-miR-3185, hsa-miR-670-5p, hsa-miR-532-3p, hsa-miR-486-3p, hsa-miR-628-3p, hsa-miR-367-3p, hsa-miR-149-5p, hsa-miR-6747-5p, hsa-miR-192-3p, hsa-miR-3198, hsa-miR-7113-3p, hsa-miR-4651, hsa-miR-421, hsa-miR-365a-5p, hsa-miR-649, hsa-miR-3677-5p, hsa-miR-1909-3p, hsa-miR-330-3p, hsa-miR-4695-3p, hsa-miR-6511b-3p, hsa-miR-877-5p,
hsa-miR-6811-3p, hsa-miR-6851-5p, hsa-miR-4294, hsa-miR-4714-3p, hsa-miR-7110-3p, hsa-miR-369-3p, hsa-miR-4257, hsa-miR-7-5p, hsa-miR-6882-5p, hsa-miR-3118, hsa-miR-3941, hsa-miR-380-3p, hsa-miR-582-5p, hsa-miR-6076, hsa-miR-548p, hsa-miR-661, hsa-miR-629-5p, hsa-miR-520d-3p, hsa-miR-301b-5p, hsa-miR-520h, hsa-miR-4769-5p, hsa-miR-6749-3p, hsa-miR-122-5p, hsa-miR-25-5p, hsa-miR-508-5p,
hsa-miR-1470, hsa-miR-106a-5p, hsa-miR-3117-5p, hsa-miR-371b-5p, hsa-miR-4713-5p, hsa-miR-3664-3p, hsa-miR-548as-5p, hsa-miR-6742-3p, hsa-miR-1178-5p, hsa-miR-3650, hsa-miR-6810-3p, hsa-miR-6823-5p, hsa-miR-545-3p, hsa-miR-4658, hsa-miR-6758-3p, hsa-miR-1260b, hsa-miR-495-3p, hsa-miR-6757-3p, hsa-miR-431-5p, hsa-miR-759, hsa-miR-6749-5p, hsa-miR-492, hsa-miR-29b-3p, hsa-miR-3124-3p, hsa-miR-3153,
hsa-miR-4513, hsa-miR-4487, hsa-miR-939-3p, hsa-miR-8082, hsa-miR-6165, hsa-miR-645, hsa-miR-2467-3p, hsa-miR-423-5p, hsa-miR-6126, hsa-miR-6787-3p, hsa-miR-6809-3p, hsa-miR-6855-3p, hsa-miR-3150a-3p, hsa-miR-4668-5p, hsa-miR-4433b-3p, hsa-miR-511-3p, hsa-miR-6086, hsa-miR-3929, hsa-miR-3135b, hsa-miR-542-3p, hsa-miR-7162-3p, hsa-miR-101-3p, hsa-miR-4463, hsa-miR-19b-3p, hsa-miR-3619-5p,
hsa-miR-3192-3p, hsa-miR-204-5p, hsa-miR-574-5p, hsa-miR-1976, hsa-miR-142-5p, hsa-miR-411-5p, hsa-miR-147a, hsa-miR-4784, hsa-miR-4518, hsa-miR-4451, hsa-miR-6763-5p, hsa-miR-339-5p, hsa-miR-6789-3p, hsa-miR-379-3p, hsa-miR-6722-3p, hsa-miR-4710, hsa-miR-371a-5p, hsa-miR-219a-5p, hsa-miR-942-5p, hsa-miR-593-3p, hsa-miR-6745, hsa-miR-6867-5p, hsa-miR-203a-3p, hsa-miR-6819-3p, hsa-miR-744-5p,
hsa-miR-378a-5p, hsa-miR-218-5p, hsa-miR-3689f, hsa-miR-548ar-3p, hsa-miR-4480, hsa-miR-214-3p, hsa-miR-514b-3p, hsa-miR-6753-3p, hsa-miR-198, hsa-miR-520a-5p, hsa-miR-552-3p, hsa-miR-6778-3p, hsa-miR-5195-5p, hsa-miR-1197, hsa-miR-208a-3p, hsa-miR-598-5p, hsa-miR-27b-3p, hsa-miR-4742-3p, hsa-miR-4744, hsa-miR-5703, hsa-miR-4738-3p, hsa-miR-548h-3p, hsa-miR-4470, hsa-miR-363-5p, hsa-miR-374a-5p,
hsa-miR-6512-5p, hsa-miR-6715a-3p, hsa-miR-4776-3p, hsa-miR-6822-5p, hsa-miR-522-3p, hsa-miR-4276, hsa-miR-3194-5p, hsa-miR-2052, hsa-miR-548au-5p, hsa-miR-6501-5p, hsa-miR-3691-3p, hsa-miR-613, hsa-miR-210-3p, hsa-miR-146b-3p, hsa-miR-6512-3p, hsa-miR-19a-5p, hsa-miR-3123, hsa-miR-4703-3p, hsa-miR-1228-5p, hsa-miR-4680-3p, hsa-miR-4696, hsa-miR-3925-5p, hsa-miR-3680-5p, hsa-miR-625-3p, hsa-miR-193b-5p,
hsa-miR-876-5p, hsa-miR-3620-3p, hsa-miR-3662, hsa-miR-8060, hsa-miR-129-1-3p, hsa-miR-3133, hsa-miR-4524b-3p, hsa-miR-146a-5p, hsa-miR-605-5p, hsa-miR-19a-3p, hsa-miR-3150b-3p, hsa-miR-4486, hsa-miR-1265, hsa-miR-4268, hsa-miR-449a, hsa-miR-186-3p, hsa-miR-7974, hsa-miR-1249-5p, hsa-miR-1268b, hsa-miR-370-3p, hsa-miR-874-3p, hsa-miR-1268a, hsa-miR-4438, hsa-miR-660-5p, hsa-miR-1286,
hsa-miR-301a-5p, hsa-miR-30d-3p, hsa-miR-5004-5p, hsa-miR-362-3p, hsa-miR-6836-5p, hsa-miR-3179, hsa-miR-4430, hsa-miR-5699-5p, hsa-miR-6813-5p, hsa-miR-6797-5p, hsa-miR-3149, hsa-miR-550a-3-5p, hsa-miR-6783-5p, hsa-miR-8071, hsa-miR-206, hsa-let-7e-5p, hsa-miR-4253, hsa-miR-7703, hsa-miR-7850-5p, hsa-miR-4441, hsa-miR-491-3p, hsa-miR-148b-3p, hsa-miR-337-3p, hsa-miR-487a-3p, hsa-miR-1252-3p,
hsa-miR-6079, hsa-miR-7846-3p, hsa-miR-642a-3p, hsa-miR-4739, hsa-miR-4649-3p, hsa-miR-1263, hsa-miR-4530, hsa-miR-6841-3p, hsa-miR-4277, hsa-let-7g-5p, hsa-miR-365b-5p, hsa-miR-5007-5p, hsa-miR-4468, hsa-miR-4728-5p, hsa-miR-602, hsa-miR-3152-3p, hsa-miR-6827-5p, hsa-miR-6825-5p, hsa-miR-6133, hsa-miR-411-3p, hsa-miR-4433a-5p, hsa-miR-4465, hsa-miR-5004-3p, hsa-miR-374b-5p, hsa-miR-616-5p,
hsa-miR-3170, hsa-miR-130a-3p, hsa-miR-6764-5p, hsa-miR-7157-5p, hsa-miR-1292-3p, hsa-miR-3614-5p, hsa-miR-6849-5p, hsa-miR-1307-3p, hsa-miR-302c-3p, hsa-miR-3682-5p, hsa-miR-6835-3p, hsa-miR-6807-5p, hsa-miR-519c-3p, hsa-miR-7843-5p, hsa-miR-6843-3p, hsa-miR-532-5p, hsa-miR-20a-5p, hsa-let-7a-2-3p, hsa-miR-5583-3p, hsa-miR-205-5p, hsa-miR-138-5p, hsa-miR-548aq-5p, hsa-miR-500a-3p, hsa-miR-640, hsa-miR-6756-3p,
hsa-miR-4720-5p, hsa-miR-1228-3p, hsa-miR-298, hsa-miR-4251, hsa-miR-155-5p, hsa-miR-502-5p, hsa-miR-4743-3p, hsa-miR-4292, hsa-miR-34a-5p, hsa-miR-1258, hsa-miR-141-3p, hsa-miR-1224-5p, hsa-miR-5580-3p, hsa-miR-18a-5p, hsa-miR-29c-3p, hsa-miR-1233-5p, hsa-miR-216b-3p, hsa-miR-4662a-5p, hsa-miR-3675-5p, hsa-miR-4533, hsa-miR-4695-5p, hsa-miR-3529-3p, hsa-miR-585-3p, hsa-miR-4723-3p, hsa-miR-8088,
hsa-miR-6859-3p, hsa-miR-5692c, hsa-miR-4712-3p, hsa-miR-6771-3p, hsa-miR-23b-3p, hsa-miR-571, hsa-miR-1250-3p, hsa-miR-3183, hsa-miR-1262, hsa-miR-6845-5p, hsa-miR-129-5p, hsa-miR-4306, hsa-miR-4450, hsa-miR-15a-5p, hsa-miR-125b-5p, hsa-miR-3157-5p, hsa-miR-4659a-5p, hsa-miR-6780b-5p, hsa-miR-520f-3p, hsa-miR-1909-5p, hsa-miR-6134, hsa-miR-6810-5p, hsa-miR-1297, hsa-miR-766-5p, hsa-miR-548t-5p,
hsa-miR-3913-5p, hsa-miR-212-3p, hsa-miR-4732-5p, hsa-miR-511-5p, hsa-miR-551b-5p, hsa-miR-6746-5p, hsa-miR-548ah-3p, hsa-miR-766-3p, hsa-miR-153-3p, hsa-miR-4469, hsa-miR-27a-3p, hsa-miR-6761-5p, hsa-miR-361-5p, hsa-miR-3918, hsa-miR-6504-3p, hsa-miR-615-3p, hsa-miR-4525, hsa-miR-670-3p, hsa-miR-7849-3p, hsa-miR-4793-5p, hsa-miR-7977, hsa-miR-7515, hsa-miR-1827, hsa-let-7c-5p, hsa-miR-7852-3p,
hsa-miR-450b-5p, hsa-miR-4499, hsa-miR-590-3p, hsa-miR-126-5p, hsa-miR-300, hsa-miR-122-3p, hsa-miR-5088-5p, hsa-miR-135a-5p, hsa-miR-6868-3p, hsa-miR-4667-3p, hsa-miR-211-5p, hsa-miR-6873-3p, hsa-miR-126-3p, hsa-miR-154-5p, hsa-miR-190a-3p, hsa-miR-29b-2-5p, hsa-miR-6131, hsa-miR-4644, hsa-miR-485-5p, hsa-miR-4427, hsa-miR-6890-3p, hsa-miR-6877-3p, hsa-miR-6805-3p, hsa-miR-6754-3p, hsa-miR-205-3p,
hsa-miR-6085, hsa-miR-6840-5p, hsa-miR-3678-3p, hsa-miR-6768-3p, hsa-miR-7107-5p, hsa-miR-6790-3p, hsa-miR-32-3p, hsa-miR-143-3p, hsa-miR-548am-5p, hsa-miR-6844, hsa-miR-4795-5p, hsa-miR-5692b, hsa-miR-6752-5p, hsa-miR-5571-5p, hsa-miR-4691-5p, hsa-miR-133a-3p, hsa-miR-25-3p, hsa-miR-6864-3p, hsa-miR-134-5p, hsa-miR-4483, hsa-miR-6511a-3p, hsa-miR-6776-3p, hsa-miR-1227-5p, hsa-miR-3171, hsa-miR-5582-5p,
hsa-miR-625-5p, hsa-miR-8055, hsa-miR-3147, hsa-miR-1264, hsa-miR-30e-5p, hsa-miR-302a-3p, hsa-miR-6857-3p, hsa-miR-548ay-5p, hsa-miR-4756-5p, hsa-miR-4638-5p, hsa-miR-3689a-3p, hsa-miR-130b-5p, hsa-miR-221-3p, hsa-miR-200c-5p, hsa-miR-6759-3p, hsa-miR-6073, hsa-miR-6757-5p, hsa-miR-1234-3p, hsa-miR-451a, hsa-miR-3127-5p, hsa-miR-5187-3p, hsa-miR-4433b-5p, hsa-miR-4524a-5p, hsa-let-7b-5p, hsa-miR-9500,
hsa-miR-4731-5p, hsa-miR-548av-5p, hsa-miR-4755-5p, hsa-miR-4804-3p, hsa-miR-3688-3p, hsa-miR-5192, hsa-miR-150-3p, hsa-miR-16-5p, hsa-miR-7151-3p, hsa-miR-548ac, hsa-miR-302c-5p, hsa-miR-6792-3p, hsa-miR-8084, hsa-miR-4645-3p, hsa-miR-1252-5p, hsa-miR-6842-5p, hsa-miR-95-5p, hsa-miR-6510-5p, hsa-miR-3115, hsa-miR-4316, hsa-miR-202-3p, hsa-miR-4689, hsa-miR-4445-3p, hsa-miR-4302, hsa-miR-589-5p,
hsa-miR-7109-3p, hsa-miR-372-3p, hsa-miR-450a-1-3p, hsa-miR-1247-3p, hsa-miR-5587-3p, hsa-miR-675-3p, hsa-miR-7161-5p, hsa-miR-4295, hsa-miR-513b-5p, hsa-miR-6818-5p, hsa-miR-603, hsa-miR-5002-5p, hsa-miR-6893-5p, hsa-miR-26b-3p, hsa-miR-1281, hsa-miR-3616-5p, hsa-miR-6867-3p, hsa-miR-6862-3p, hsa-miR-342-3p, hsa-miR-1178-3p, hsa-miR-1238-3p, hsa-miR-8065, hsa-miR-92b-3p, hsa-miR-6890-5p, hsa-miR-6752-3p,
hsa-miR-503-5p, hsa-miR-548as-3p, hsa-miR-935, hsa-miR-6514-5p, hsa-miR-6124, hsa-miR-452-5p, hsa-miR-6828-5p, hsa-miR-4270, hsa-miR-4433a-3p, hsa-miR-130b-3p, hsa-miR-4722-5p, hsa-miR-4423-5p, hsa-miR-3190-3p, hsa-miR-4707-3p, hsa-miR-548a-3p, hsa-miR-599, hsa-miR-610, hsa-miR-7976, hsa-miR-548ap-5p, hsa-miR-215-3p, hsa-miR-548ab, hsa-miR-6865-3p, hsa-miR-127-5p, hsa-miR-4267, hsa-miR-6817-3p,
hsa-miR-4688, hsa-miR-4309, hsa-miR-450a-2-3p, hsa-miR-6799-3p, hsa-miR-6791-5p, hsa-miR-3942-5p, hsa-miR-1248, hsa-miR-335-3p, hsa-miR-373-3p, hsa-miR-3659, hsa-miR-5010-5p, hsa-miR-100-3p, hsa-miR-3618, hsa-miR-187-3p, hsa-miR-1224-3p, hsa-miR-3064-5p, hsa-miR-367-5p, hsa-miR-5092, hsa-miR-6857-5p, hsa-miR-6790-5p, hsa-miR-526b-5p, hsa-miR-6736-5p, hsa-miR-1208, hsa-miR-1200, hsa-miR-4699-3p,
hsa-miR-490-3p, hsa-miR-377-3p, hsa-miR-6780a-3p, hsa-miR-5702, hsa-miR-877-3p, hsa-miR-6507-5p, hsa-miR-888-5p, hsa-miR-6847-5p, hsa-miR-6878-5p, hsa-miR-633, hsa-miR-6721-5p, hsa-miR-3976, hsa-miR-513c-3p, hsa-miR-3679-5p, hsa-miR-200b-3p, hsa-miR-8086, hsa-miR-4680-5p, hsa-miR-155-3p, hsa-miR-887-5p, hsa-miR-6832-3p, hsa-miR-216a-3p, hsa-miR-4796-3p, hsa-miR-1225-3p, hsa-miR-200a-3p, hsa-miR-6788-5p,
hsa-miR-557, hsa-miR-664a-5p, hsa-miR-218-1-3p, hsa-miR-548t-3p, hsa-miR-548az-3p, hsa-miR-4635, hsa-miR-6861-5p, hsa-miR-548al, hsa-miR-6785-5p, hsa-miR-584-3p, hsa-miR-196a-3p, hsa-miR-5189-3p, hsa-miR-149-3p, hsa-miR-545-5p, hsa-miR-4666a-5p, hsa-miR-578, hsa-miR-6884-3p, hsa-miR-4284, hsa-miR-4445-5p, hsa-miR-4495, hsa-miR-4687-3p, hsa-miR-6132, hsa-miR-8485, hsa-miR-1323, hsa-miR-875-3p,
hsa-miR-6780a-5p, hsa-miR-520a-3p, hsa-miR-5695, hsa-miR-219a-2-3p, hsa-miR-548ap-3p, hsa-miR-3924, hsa-let-7f-5p, hsa-miR-6127, hsa-miR-3681-5p, hsa-miR-6864-5p, hsa-miR-1912-3p, hsa-miR-6516-5p, hsa-miR-7110-5p, hsa-miR-4484, hsa-miR-4537, hsa-miR-4514, hsa-miR-192-5p, hsa-miR-1204, hsa-miR-4782-3p, hsa-miR-548bb-3p, hsa-miR-107, hsa-miR-8064, hsa-miR-376c-3p, hsa-miR-7158-3p, hsa-miR-5190,
hsa-miR-6891-5p, hsa-miR-31-5p, hsa-miR-188-3p, hsa-miR-6840-3p, hsa-miR-4252, hsa-miR-4526, hsa-miR-151a-3p, hsa-miR-4732-3p, hsa-miR-8059, hsa-miR-4726-3p, hsa-miR-6871-5p, hsa-miR-3145-5p, hsa-miR-4786-5p, hsa-miR-4684-5p, hsa-miR-4660, hsa-miR-142-3p, hsa-miR-5193, hsa-miR-4449, hsa-miR-4324, hsa-miR-224-3p, hsa-miR-3154, hsa-miR-23a-3p, hsa-miR-6514-3p, hsa-miR-6769b-3p, hsa-miR-4685-5p,
hsa-miR-4524b-5p, hsa-miR-6513-5p, hsa-miR-648, hsa-miR-4485-5p, hsa-miR-302d-5p, hsa-miR-10a-5p, hsa-miR-4659b-5p, hsa-miR-6817-5p, hsa-miR-154-3p, hsa-miR-152-5p, hsa-miR-1908-5p, hsa-miR-302b-5p, hsa-miR-548aj-5p, hsa-miR-1253, hsa-miR-329-3p, hsa-miR-4682, hsa-miR-128-1-5p, hsa-miR-345-3p, hsa-miR-224-5p, hsa-miR-7843-3p, hsa-miR-6766-3p, hsa-miR-29a-5p, hsa-miR-3127-3p, hsa-miR-5739, hsa-miR-6748-3p,
hsa-miR-340-3p, hsa-miR-4692, hsa-miR-6836-3p, hsa-miR-497-5p, hsa-miR-4698, hsa-miR-567, hsa-miR-7153-5p, hsa-miR-589-3p, hsa-miR-98-5p, hsa-miR-4797-5p, hsa-miR-181d-5p, hsa-miR-3926, hsa-miR-3671, hsa-miR-4765, hsa-miR-6849-3p, hsa-miR-6834-3p, hsa-miR-671-3p, hsa-miR-2115-3p, hsa-miR-299-5p, hsa-miR-548g-5p, hsa-miR-588, hsa-miR-3689d, hsa-miR-5047, hsa-miR-4520-3p, hsa-miR-143-5p,
hsa-miR-3674, hsa-miR-4772-3p, hsa-miR-520g-3p, hsa-miR-6794-3p, hsa-miR-185-5p, hsa-miR-519d-3p, hsa-miR-6727-5p, hsa-miR-4279, hsa-miR-1255b-5p, hsa-miR-30e-3p, hsa-miR-4510, hsa-miR-558, hsa-miR-769-5p, hsa-miR-4762-3p, hsa-miR-4260, hsa-miR-3126-5p, hsa-miR-1273h-5p, hsa-miR-8054, hsa-miR-302f, hsa-miR-4325, hsa-miR-548e-5p, hsa-miR-1343-3p, hsa-miR-3119, hsa-let-7a-5p, hsa-miR-4310,
hsa-miR-6801-3p, hsa-miR-4648, hsa-miR-3187-3p, hsa-miR-6762-5p, hsa-miR-4795-3p, hsa-miR-624-3p, hsa-miR-6837-5p, hsa-miR-4768-3p, hsa-miR-1343-5p, hsa-miR-2114-5p, hsa-miR-325, hsa-miR-5589-3p, hsa-miR-1238-5p, hsa-miR-3672, hsa-miR-4719, hsa-miR-5690, hsa-miR-6739-5p, hsa-miR-5011-5p, hsa-miR-3689b-3p, hsa-let-7c-3p, hsa-miR-4703-5p, hsa-miR-544b, hsa-miR-183-5p, hsa-miR-605-3p, hsa-miR-4740-3p,
hsa-miR-512-3p, hsa-miR-3681-3p, hsa-miR-6779-5p, hsa-miR-510-3p, hsa-miR-6879-5p, hsa-miR-641, hsa-miR-3160-3p, hsa-miR-548c-5p, hsa-miR-600, hsa-miR-33a-3p, hsa-miR-3978, hsa-miR-1233-3p, hsa-miR-506-3p, hsa-miR-197-3p, hsa-miR-6895-3p, hsa-miR-3136-5p, hsa-miR-184, hsa-miR-4786-3p, hsa-miR-5007-3p, hsa-miR-6858-3p, hsa-miR-889-5p, hsa-miR-3934-3p, hsa-miR-5689, hsa-miR-3920, hsa-miR-3130-5p,
hsa-miR-548c-3p, hsa-miR-3189-3p, hsa-miR-513b-3p, hsa-miR-4457, hsa-miR-638, hsa-miR-518c-5p, hsa-miR-4482-5p, hsa-miR-3134, hsa-miR-3937, hsa-miR-5697, hsa-miR-1182, hsa-miR-5589-5p, hsa-miR-3622b-5p, hsa-miR-4516, hsa-miR-6827-3p, hsa-miR-3675-3p, hsa-miR-6719-3p, hsa-miR-5590-3p, hsa-miR-1229-3p, hsa-miR-5692a, hsa-miR-3652, hsa-miR-4259, hsa-miR-8052, hsa-miR-454-3p, hsa-miR-6894-5p,
hsa-miR-6875-5p, hsa-miR-373-5p, hsa-miR-586, hsa-miR-515-5p, hsa-miR-5688, hsa-miR-7156-3p, hsa-miR-4281, hsa-miR-580-5p, hsa-miR-196a-5p, hsa-miR-4722-3p, hsa-miR-6770-5p, hsa-miR-708-5p, hsa-miR-764, hsa-miR-3689e, hsa-miR-6838-5p, hsa-miR-8080, hsa-miR-3928-3p, hsa-miR-455-3p, hsa-miR-6074, hsa-miR-6716-5p, hsa-miR-449b-3p, hsa-miR-1237-3p, hsa-miR-3646, hsa-miR-6876-5p, hsa-miR-208b-3p,
hsa-let-7g-3p, hsa-miR-6847-3p, hsa-miR-195-5p, hsa-miR-301a-3p, hsa-miR-6081, hsa-miR-561-3p, hsa-miR-924, hsa-miR-1275, hsa-miR-3158-5p, hsa-miR-548w, hsa-miR-3660, hsa-miR-124-3p, hsa-miR-30c-5p, hsa-miR-6754-5p, hsa-miR-524-5p, hsa-miR-501-3p, hsa-miR-5572, hsa-miR-4436a, hsa-miR-433-3p, hsa-miR-135b-5p, hsa-miR-138-1-3p, hsa-miR-4478, hsa-miR-7158-5p, hsa-miR-548b-5p, hsa-miR-448,
hsa-miR-4319, hsa-miR-4783-5p, hsa-miR-3122, hsa-miR-587, hsa-miR-7111-5p, hsa-miR-4762-5p, hsa-miR-519b-3p, hsa-miR-5590-5p, hsa-miR-922, hsa-miR-542-5p, hsa-miR-4799-5p, hsa-miR-4686, hsa-miR-26b-5p, hsa-miR-4434, hsa-miR-1249-3p, hsa-miR-6771-5p, hsa-miR-548d-5p, hsa-miR-301b-3p, hsa-miR-4654, hsa-miR-4258, hsa-miR-320a-3p, hsa-miR-4424, hsa-miR-550b-2-5p, hsa-miR-4320, hsa-miR-4782-5p,
hsa-miR-1279, hsa-miR-3145-3p, hsa-miR-4716-5p, hsa-miR-504-3p, hsa-miR-6895-5p, hsa-miR-652-5p, hsa-miR-493-3p, hsa-miR-4769-3p, hsa-miR-629-3p, hsa-miR-23a-5p, hsa-miR-4756-3p, hsa-miR-30d-5p, hsa-miR-6128, hsa-miR-1185-5p, hsa-miR-432-3p, hsa-miR-6793-3p, hsa-miR-548aq-3p, hsa-miR-3148, hsa-miR-6835-5p, hsa-miR-636, hsa-miR-6515-3p, hsa-miR-7106-5p, hsa-miR-5683, hsa-miR-4522, hsa-miR-6799-5p,
hsa-miR-100-5p, hsa-miR-6787-5p, hsa-miR-519a-3p, hsa-miR-103a-3p, hsa-miR-548bb-5p, hsa-miR-181b-5p, hsa-miR-141-5p, hsa-miR-196b-5p, hsa-miR-3927-3p, hsa-miR-30b-3p, hsa-miR-627-3p, hsa-miR-6511b-5p, hsa-miR-548aa, hsa-miR-516b-5p, hsa-miR-651-3p, hsa-miR-4781-3p, hsa-miR-5693, hsa-miR-6731-5p, hsa-miR-6888-3p, hsa-miR-200c-3p, hsa-miR-2861, hsa-miR-376a-5p, hsa-miR-5584-3p, hsa-miR-548f-5p, hsa-miR-6803-5p,
hsa-miR-1289, hsa-miR-3180-5p, hsa-miR-6129, hsa-miR-6815-3p, hsa-miR-4709-3p, hsa-miR-372-5p, hsa-miR-223-5p, hsa-miR-3609, hsa-miR-3940-3p, hsa-miR-1915-3p, hsa-miR-663a, hsa-miR-424-5p, hsa-miR-4755-3p, hsa-miR-6736-3p, hsa-miR-4753-3p, hsa-miR-4758-5p, hsa-miR-5698, hsa-miR-548ar-5p, hsa-miR-1207-3p, hsa-miR-409-3p, hsa-miR-6755-3p, hsa-miR-9-3p, hsa-miR-29a-3p, hsa-miR-7-1-3p, hsa-miR-328-3p
